Gene list: A172
Species: Homo sapiens
Database: Harmonizome dataset CCLE Cell Line Gene Mutation Profiles
Description: A immortal human brain-derived cell line cell that has the characteristics: Human cell line derived from glioblastoma. TKG0183(Deposited from Tohoku Univ.). (Cell Line Ontology, CLO_0050637)
Set type: cell line
Association: gene-cell line associations by mutation of gene in cell line
Measurement: gene mutation by hybrid capture sequencing

Genes (76):
ASTN1, CDK11B, HIPK2, TTN, PTCH1, PPM1E, CEP43, RB1, CUBN, STK31, RIPK2, ADAM28, TEC, ACACA, SPEG, BCR, AKAP12, PKN2, NCAM1, ARHGAP26, ITGA10, KLK7, ILK, CDK14, MAML2,
MUSK, MAML3, BTG1, JAK3, EPHA6, COQ8A, FLI1, GRIA3, NPR1, CTBP2, PRKG2, PRKCB, TRIM36, MAP3K4, HNF1A, TAF1, TNIK, ETV4, ALPK2, PRKD3, MECOM, VEGFC, CLTCL1, ADGRG4, HSP90B1,
NCOA3, XPO5, MCF2, TNRC6B, LAMA1, TRPS1, NR1H2, MBIP, PAX3, NEK3, ITPR2, KTN1, WRN, PIK3CB, SIX4, PGR, NUMA1, RIOK2, PLEKHA5, NPM1, CPAMD8, AKAP9, ASPH, MAPKAPK3, FN1,
DNAH8
